Organism: Mus musculus
Source: MSigDB 2026.2.Mm, GO biological process

Members (43):
Slit2, Wt1, Zpr1, Fgf4, Tgfb2, Cryab, Tnfrsf1a, Slit3, Cryaa, Bax, Jag2, Cdkn2a, Foxc1, Vdr, Lef1, Ccn1, Megf10, Foxc2, Scrib, Chek1, Xkr8, Bcl2l11, Xkr7, Xkr6, Nkx2-5,
Tgfbr3, Kif1b, Spi1, Bak1, Wnt7b, Bmp7, Six3, Tnfrsf1b, Kcnq1ot1, Ppp2r1b, B4galt1, Hand2, Fzd5, Hnf1b, Pml, Lrp5, Notch1, Xkr4

Set: GOBP_APOPTOTIC_PROCESS_INVOLVED_IN_DEVELOPMENT
apoptotic process involved in development
Exact source: GO:1902742
